Organism: Gallus gallus
Source: Gene Ontology annotations
Aspect: molecular function
Evidence codes: IEA electronic annotation

Genes annotated directly: enables, IEA (5):
- BCKDHA (branched chain keto acid dehydrogenase E1, alpha polypeptide)
- DHTKD1 (dehydrogenase E1 and transketolase domain containing 1)
- OGDH (oxoglutarate dehydrogenase)
- OGDHL (oxoglutarate dehydrogenase like)
- PDHA2 (pyruvate dehydrogenase (lipoamide) alpha 2)

Further genes annotated to more specific terms (2):
PDHB BCKDHB

GO term: oxidoreductase activity, acting on the aldehyde or oxo group of donors, disulfide as acceptor
Catalysis of an oxidation-reduction (redox) reaction in which an aldehyde or ketone (oxo) group acts as a hydrogen or electron donor and reduces a disulfide.
Identifier: GO:0016624
Synonyms: oxidoreductase activity, acting on the aldehyde or oxo group of donors, disulphide as acceptor
Parent terms: is a oxidoreductase activity, acting on the aldehyde or oxo group of donors
Child terms with annotated genes: branched-chain 2-oxo acid dehydrogenase activity (2); oxoglutarate dehydrogenase (succinyl-transferring) activity (2); pyruvate dehydrogenase (acetyl-transferring) activity (2); 2-oxoadipate dehydrogenase activity (1)
